Comatose
Homo sapiens, DisGeNET, curated associations

UMLS: C0009421
Class: Disease or Syndrome

Associated genes (6):
- ATP1A2 (ATPase Na+/K+ transporting subunit alpha 2): score 0.40; GENOMICS_ENGLAND; 1 papers
- CPS1 (carbamoyl-phosphate synthase 1): score 0.40; CTD; 1 papers
- CYP2D6 (cytochrome P450 family 2 subfamily D member 6 (gene/pseudogene)): score 0.30; CTD; 1 papers
- GCG (glucagon): score 0.30; CTD; 1 papers
- OXT (oxytocin/neurophysin I prepropeptide): score 0.30; CTD; 3 papers
- TSHB (thyroid stimulating hormone subunit beta): score 0.30; CTD; 1 papers
